musculoskeletal movement
Bos taurus, Gene Ontology annotations

The movement of an organism or part of an organism using mechanoreceptors, the nervous system, striated muscle and/or the skeletal system.

Identifier: GO:0050881
Parent terms: is a multicellular organismal movement; is a neuromuscular process
Child terms with annotated genes: skeletal muscle contraction (19); voluntary musculoskeletal movement (2)
Aspect: biological process
Evidence codes: IEA electronic annotation

Genes annotated directly (1):
- CHRND (cholinergic receptor nicotinic delta subunit): involved in, IEA

Further genes annotated to more specific terms (20):
GAA, MAP1A, VTI1A, TNNI3, STAC3, MB, SYNM, CHRNA1, TNNC1, CHRNB1, MYH14, TCAP, TNNI1, TNNT3, CHRNG, TNNT1, JSRP1, MYH7, STAC, CHRNE
